cibenzoline
Homo sapiens, Probes & Drugs

Targets (17):
- CACNA1S (calcium voltage-gated channel subunit alpha1 S): biochemical pActivity 4.52
- SCN8A (sodium voltage-gated channel alpha subunit 8): biochemical pActivity 5.11
- SCN1A (sodium voltage-gated channel alpha subunit 1): biochemical pActivity 5.11
- SCN10A (sodium voltage-gated channel alpha subunit 10): biochemical pActivity 5.11
- SCN7A (sodium voltage-gated channel alpha subunit 7): biochemical pActivity 5.11
- AR (androgen receptor): biochemical pActivity 4.64
- CACNA1D (calcium voltage-gated channel subunit alpha1 D): biochemical pActivity 4.52
- SCN3A (sodium voltage-gated channel alpha subunit 3): biochemical pActivity 5.11
- KCNH2 (potassium voltage-gated channel subfamily H member 2): biochemical pActivity 4.86
- SCN2A (sodium voltage-gated channel alpha subunit 2): biochemical pActivity 5.11
- PDE4A (phosphodiesterase 4A): biochemical pActivity 4.56
- CACNA1F (calcium voltage-gated channel subunit alpha1 F): biochemical pActivity 4.52
- CACNA1C (calcium voltage-gated channel subunit alpha1 C): biochemical pActivity 4.52
- SCN4A (sodium voltage-gated channel alpha subunit 4): biochemical pActivity 5.11
- SCN11A (sodium voltage-gated channel alpha subunit 11): biochemical pActivity 5.11
- SCN5A (sodium voltage-gated channel alpha subunit 5): biochemical pActivity 5.11
- SCN9A (sodium voltage-gated channel alpha subunit 9): biochemical pActivity 5.11
